abnormal nasal morphology
Homo sapiens, Harmonizome dataset HPO Gene-Disease Associations

This is a category for overall abnormal morphology that may be replaced later with more exact descriptions. (Human Phenotype Ontology, HP_0005105)

Link: http://compbio.charite.de/hpoweb/showterm?id=HP:0005105
Set type: phenotype
Association: gene-phenotype associations by mapping disease genes to disease phenotypes
Measurement: association by data aggregation

Genes (481):
MESP2, RLBP1, GTF2I, CSPP1, TTC8, BMP4, RPL15, MOCS1, GATA4, PUF60, UBR1, HDAC8, DOCK7, CDKL5, CPT2, ELN, CNGB1, PEX5, PUS1, SOX10, LIG4, ACTG1, MIPOL1, MAP2K2, PTEN,
GTF2IRD1, TBL2, NKX2-5, HIC1, PEX2, LIMK1, ALG3, PIK3R1, TMEM216, TUB, ZFPM2, EIF4A3, PRPF31, FGF3, SNIP1, RPS17, ANTXR1, KIF22, INPP5E, SIM1, RECQL4, PTPRF, CHL1, BLM, RAD21,
GNPTAB, RBM10, GHR, KDM6A, CASK, KCNJ8, TNNT3, ZNF513, OFD1, DOCK6, KRAS, PIGV, POC1A, TOPORS, HIRA, GDF1, TWIST2, EFTUD2, AKT1, GLI3, FRAS1, IRX5, PDHA1, AP4E1, FLNB,
ACP5, ACSL4, EMG1, EXT1, ERCC1, RIPK4, FAM111A, PAFAH1B1, RDH12, KCNJ2, MAK, CLP1, MKS1, ZBTB24, NR2E3, NF1, AGA, CEP290, SLC26A2, RP2, POU1F1, COL2A1, TGIF1, RPL11, PDE6D,
CITED2, WNT3, BUB1, SEC23A, TBX1, SIX3, TMEM67, CANT1, MID1, ARL6, PRPF4, XYLT1, TPM2, ACTG2, NEXMIF, TMEM138, CCDC22, MCOLN1, ALX1, EHMT1, ACTB, PEX14, IMPDH1, USH1G, SLC7A14,
ZSWIM6, PEX11B, ESCO2, PRPH2, CRX, CLRN1, PEX26, RPS26, ALX3, RARB, ANKH, SLC2A10, BCOR, STAT3, FLNA, DDR2, SUMF1, PEX16, FGF10, NPHP1, PEX1, DHDDS, CERKL, PSMB8, IMPG2,
NHEJ1, INPPL1, PCARE, ABCC8, MMP14, ERCC2, CRKL, ARID1B, PDE6A, OPHN1, ERCC6, SKIC3, SC5D, PRRX1, SULF1, NOTCH2, FTO, ADAMTS18, AKT3, DLL3, EYS, KLHL7, PIGO, SPATA7, NIPBL,
MGP, ORC4, FGD1, TCTN1, ROM1, SHANK3, ALX4, PDE4D, PIGN, COL11A2, INS, NBN, BAZ1B, TCTN3, MMP2, RNF135, CFAP418, RMRP, RPS24, FMR1, ATR, KIF11, LMNA, ADAMTSL2, ASPH,
NRL, EFEMP2, RPL5, ARSL, TWIST1, RPS19, CPLANE1, FREM1, GJA1, AP1S2, FGFR3, TP63, KMT2A, HDAC4, EFNB1, BMPER, HDAC6, WNT7A, ABCC9, SEMA4A, PIK3R2, MITF, PLEC, CEP57, FUCA1,
GPC4, CHRNA7, CA4, YARS2, CLIP2, PIEZO2, IDUA, KCTD1, PDE6B, PGAP3, SMARCAL1, ECEL1, TCTN2, PEX6, MYCN, JAG1, IFT43, ATIC, SLC9A6, KAT6B, NIN, ARL13B, PEX13, GGCX, FIG4,
SMARCA2, FLII, CHN1, PAX1, EYA1, ERCC5, ABCA4, RAI1, GP1BB, CDHR1, FAM20C, ADNP, BRAF, UBA1, NHS, IDH3B, ANKRD11, GCK, DHCR24, FSCN2, CCDC8, ROR2, GBA1, NSUN2, TULP1,
DNMT3B, FGFR1, PRKAR1A, CD96, DHCR7, CRLF1, PLA2G6, SLC17A5, MPLKIP, CCND2, LRAT, GATA6, B9D1, RPS10, CEP41, RPS6KA3, PROM1, PEX12, CNGA1, B3GLCT, SMOC1, ECE1, NEK2, PTH1R, RP1,
WDR19, PIGA, RPS29, PAK3, TBX6, MOGS, RAB3GAP2, ARVCF, WASHC5, CRB1, BUB1B, LIFR, ATRX, RBBP8, OTX2, MED12, AP4S1, RAB3GAP1, MAN1B1, TFAP2A, ARL2BP, PRCD, MAP2K1, TBC1D24, PDE6G,
NAA10, HRAS, THOC6, PRPF3, TRPS1, ERCC8, GATA5, PEPD, CLCF1, RP9, SIX6, ATP6V0A2, RPS7, TRIP11, PQBP1, RGR, TRMT10A, SF3B4, USH2A, CUL7, CNTN4, TBC1D20, TBX4, PEX3, FOXG1,
FBN1, GRIP1, DPM2, KIF7, SRCAP, GDF5, CPAP, NRAS, SATB2, LRPPRC, HES7, IL1RAPL1, NSD1, PRPF8, CCNQ, NALCN, AVP, MOCS2, GUCA1B, SNRNP200, NOG, SETBP1, SLCO5A1, KIZ, TCF4,
KCNE5, SKI, MPST, FGFR2, PLOD3, MYH3, KPTN, MERTK, GNS, ZDHHC15, PRPF6, PEX19, HOXB1, BPNT2, LRP4, PEX10, SLX4, HYLS1, RPE65, TBX2, RPL35A, WDR35, OCLN, OBSL1, BEST1,
UFD1, EPHX1, SHH, TFAP2B, CC2D2A, SMC1A, STIM1, COMT, BCR, RNU4ATAC, FREM2, ZMPSTE24, TTI2, IFT122, DIS3L2, KANSL1, CDKN1C, LFNG, COL11A1, YWHAE, TUBGCP6, SKIC2, KIFBP, LRP2, RPGRIP1L,
MBD5, PCNT, GATA1, FH, EXT2, RBP3, GJA5, AGL, EP300, COX7B, AMMECR1, CAMTA1, ADSL, SMC3, TMCO1, RFC2, TNNI2, SLC12A6, NPR2, RHO, WNT5A, RBM8A, SHOC2, EDN3, LARP7,
CTSK, CRBN, GPC3, FAM161A, BUB3, GNPAT, RPGR, NFIX, AHI1, TMEM231, SCARF2, UBE3B, RPL26, PORCN, KCNJ11, PAX3, STAMBP, MEGF8, PTCH1, ERF, SAG, MAPK1, RAB18, TMEM237, ZNF423,
CTDP1, GPC6, SRD5A3, EDNRB, MEF2C, EDA
